Set: NEUROG2
Species: Homo sapiens
Database: Harmonizome dataset JASPAR Predicted Human Transcription Factor Targets 2025
Description: neurogenin 2. This gene encodes a neural-specific basic helix-loop-helix (bHLH) transcription factor that can specify a neuronal fate on ectodermal cells and is expressed in neural progenitor cells within the developing central and peripheral nervous systems. The protein product of this gene also plays a role in the differentiation and survival of midbrain dopaminergic neurons. [provided by RefSeq, Apr 2012] (NCBI Entrez Gene Database, 63973)
Link: https://ncbi.nlm.nih.gov/gene/63973
Set type: transcription factor
Association: target gene-transcription factor associations predicted using known transcription factor binding site motifs
Measurement: association by computational motif search

Genes (2499):
SLC39A13-AS1, KRTAP4-4, KRTAP4-6, CSF2RA, KRTAP4-3, KRTAP4-12, KRTAP4-2, KRTAP4-5, KRTAP4-11, H4C15, KRTAP4-1, KRTAP4-8, ZNF479, PPAN-P2RY11, GGT5, BPY2B, BPY2, KRTAP5-7, H3C7, TBPL2, KRTAP11-1, SLCO1B1, OR5AC2, BUB1B-PAK6, KRTAP2-2,
CCM2, LINC02893, OR8U3, MPG, ACSS2, TSPAN32, UBAP1L, HAPLN4, DOK7, CRYBB1, DLC1, IL17F, AKR1C1, GALP, PLA2G2F, CLDN18, TCEAL6, SPEF1, BPY2C, NPRL2, PGAP1, REP15, CANT1, IL38, TINAGL1,
KRTAP2-3, GUCA1ANB-GUCA1A, PTPN20, SUN3, CEP97, TACR2, WFDC9, OR13J1, OR1J1, PGAM4, SSR4, MRPL40, SLC38A5, POLR1D, PRSS58, SH2D3C, CHRNA6, OR51F1, PRKCB, KCNMB3, MAS1L, KRTAP5-2, CDADC1, KRTAP10-5, TRIM49D2,
KRTAP10-3, TTR, OPN1MW3, FBF1, ESYT3, FMC1-LUC7L2, MYMK, PVALB, MLF2, OR8K5, PRPF38B, GNG14, LIPF, SLC38A1, ASB15, RRAGB, PCNX4, DDX18, GPR151, PYDC5, FPR3, VTA1, KRTAP1-3, SERPINA9, PSMD9,
GYPC, TEX19, LACTBL1, ADAMDEC1, LUM, KRTAP16-1, ARID1B, SPNS1, TRHDE, CHRM2, ASB17, CALHM1, OR5F1, GALNT18, ELANE, LRRC74A, RCN3, ERBB3, PRR5L, DDI2, DNAJC5, ZNF260, STATH, FGFRL1, PDE1A,
USH2A, JCHAIN, KRTAP10-1, CSF2RB, ZFHX3, SCAPER, NLRP2B, FOLR2, ISY1-RAB43, FATE1, DAW1, RAPGEFL1, OR52L1, CPNE6, SMIM42, TNIP1, SACK1A, CTSK, KRTAP10-6, ZNF431, CYB5R5, PPL, IL22, CRYZ, KRT33B,
FCRLB, LIMD1, RINL, NEUROD2, DEFB119, TMEM213, MPZ, KRTAP19-2, ZBED1, DOK3, MRPS11, MRPL46, ARL17B, SH3BP5, CPA2, OR2S2, ABCD2, HSCB, ZNF658, SPINK1, TAC4, POTEB3, ALDH3B1, RGPD5, METAP2,
TMEM177, LRRC8D, CFHR5, NAALADL1, SLC51B, IL9R, FPGT-TNNI3K, PRCC, APELA, OR8G3, PRAMEF26, ZNF679, CNRIP1, PDPK1, OR5M11, RNF7, SLC39A10, PTRH2, LGALS3, KLK1, ASIC2, ZP4, SRRM4, MAGED4, NANOS1,
C2CD4A, TELO2, KLF18, FTCD, THSD7A, CFAP73, ZBTB10, CHRND, SCGB1C2, EXOSC8, DUSP12, GTSF1L, MYH3, OR51A2, IQCN, PHYHD1, IFI44, P2RY8, CERCAM, FUT7, F13B, FAM228A, KRTAP5-4, SPRR1A, ANGEL1,
DDC, ISG20, LINC02762, SMIM24, PGAM2, RAB3GAP2, ITGB7, SFTPA1, ATP1A4, MAPRE2, CXCL10, SPATS2, OR7G3, FAM110A, MEP1A, OR2T33, AMTN, KRTAP1-5, RAB14, LRIF1, OR5M1, TMEM132A, PRSS56, ANKS4B, SIDT1,
SFTPA2, OR5M9, PRR20E, OR10T2, LINC02268, NUGGC, CPE, KRTAP3-2, KCNJ9, VCX, SLC36A1, OR9I1, LLGL1, PECAM1, FXYD2, LRRTM2, HBS1L, MFF, KRTAP5-1, MUSTN1, TLR7, KCNS3, TYW3, SLC26A3, TRPM5,
KCNQ1, VIT, OR6K2, OLIG2, OR4F17, KRTAP13-4, ARHGAP18, KRT34, ZSCAN4, MOGAT2, AREG, EPCIP, OR10X1, ITM2C, VIPR1, PXYLP1, P2RX3, KRTAP20-1, SLC19A1, RHOH, SNTG1, FOXN1, KLHL38, OR4C46, TLR3,
PCDHB10, SVOPL, CLEC1B, PLEKHG5, CD38, SPADH, SSX4, BFSP2, MACC1, RNASE1, PSMB6, PLS1, AGO1, EPX, NTN5, TMPRSS4, MX2, GMNN, LCE7A, DNAJC7, ERMN, NLRP9, IGFN1, TSR2, MIPEP,
OR5M8, XRCC4, RFT1, FBXL5, S100A2, HRNR, HCAR3, GMIP, TRIM10, PSMC1, ZNF133, OR6B1, CPAMD8, OSTC, CCDC141, SERINC2, KCNN2, ERP27, TFF1, TAGLN3, FDPS, IGSF22, ADGRG1, NTNG2, AMELX,
RGL4, NECAB2, BAG1, OR2AE1, TRPM1, ANKRD37, GPR141, OR2T12, PTP4A1, TRIM15, CDH23, CCR8, LGSN, PRPS1L1, CMTM8, TOGARAM2, S100A9, ZNF648, PRDM11, IFNA5, OR52B2, XCL2, MGAT5, CCNDBP1, SP8,
LETMD1, DCSTAMP, ACSF2, KHNYN, KRTAP13-1, WDR38, TRIM6-TRIM34, TAAR2, ZNF175, CKMT1A, CKMT1B, DMRTA1, RBMY1D, MSR1, IGSF6, AK8, OCSTAMP, GJC3, NAA35, SLC6A1, FAF2, CAPN8, OR1N2, ZNF761, AMT,
CD1E, NSD1, EMID1, OR4M2B, CDRT15L2, LTB, KRTAP29-1, SLC6A2, DTD1, ZNF138, BPIFB1, MINDY4, CA14, INSIG1, HCAR2, VNN2, OR10J5, FMNL2, UBQLN3, ANGPTL2, WDTC1, LITAF, LIF, SYT8, ENDOU,
RGS14, FAM90A15, FAM90A20, FAM90A5, FAM90A13, FAM90A14, FAM90A3, MRGPRE, TPSG1, REXO2, OR8H1, ADAMTSL2, ZNF547, TBC1D3I, UCMA, ADO, PARP10, LRRN3, HID1, LARGE2, PLA2G2D, EFCAB13, NANOS2, TMEM210, DBH,
BTBD16, ANKRD40CL, MAGEC3, XAGE1A, KRTAP10-2, AK1, CUZD1, LGALS16, ANKRD65, TFR2, NAT8, TMEM260, MRAS, CROCC2, ANTXR2, MAFK, TTLL10, ALDH3B2, SERINC4, PRB2, CNOT4, FTHL17, LRP5, PKMYT1, OR2L3,
CPZ, OR2F1, ERLN, FAM25G, SLC16A9, DUT-AS1, ETV3L, MACF1, ZNF738, MYOZ2, SERPINB11, RDH16, NOMO3, NOMO1, SLC2A7, ODF1, DNAJC12, OR4D1, CNNM2, LILRA6, HTN1, BNIP3L, MAGEB18, TBC1D3G, ATP2A1,
ACOD1, TIFAB, KCNJ2, MTMR1, DENND4B, PNKD, PITRM1, PSKH2, GAL3ST3, KRTAP19-6, DPEP1, CYB561D2, NKAPL, SPTBN5, MINAR2, SPAM1, ZSCAN16, HEATR6, ABHD4, MLYCD, RORA, TAGLN2, OR6Y1, GZMK, MCF2L,
SERP1, KIAA0408, NCK2, KRTAP12-1, MC3R, SELENOT, CABP7, ADAM7, PDCL2, CLDN20, SEMA4A, OR13C4, IFI27, CYP2C8, TMEM117, VPS37C, PCDHGA5, OPA3, GPR4, MRPL41, ACHE, SLC25A34, COX17, OCM2, FRG2C,
ECHS1, CD164L2, IL1RN, TMEM202, PWWP3B, ESD, GTF2H2C, ZNF491, OR5P3, OR2T5, ATP5PB, ENPP6, WFDC10B, TIMM50, OR5I1, OR51A7, VGLL1, WDR36, HEMGN, BHLHE22, OR2M3, CD101, GPR18, CXXC1, GALNT5,
CLDN12, POLA1, C1QTNF9B, TMEM209, PM20D1, CR2, CTNNBL1, ZNF514, ZNF2, BMP10, DNMBP, ZNF543, SGMS2, G6PC2, XCR1, OR6C74, PMEL, DMD, IFT43, H1-4, PCDHGA3, AP2M1, IFNA21, GLYATL2, TSHZ1,
OR2G2, PLCB1, CYP2A7, ERCC5, DEPTOR, SPINK14, LILRB1, FAM9B, CLEC6A, ALPG, RIPPLY1, PRSS38, HNRNPA1L3, NOL6, DHCR7, SPATA31E1, PCDHGB6, LDB2, FOXR2, BIRC3, OR10D3, OR9Q1, PRDX5, IQCF3, CNTNAP2,
LAD1, IMPACT, BMX, SETMAR, CYB5D2, TRIM51, DAPK2, OR56B1, TMEM144, CIBAR1, SHBG, TMEM71, MEOX1, DEUP1, IL3RA, CCL11, RSAD1, SYF2, GAGE12B, ZBED11, CTAGE8, OR2V2, ZKSCAN7, LGALS9C, MTHFSD,
TAF10, SLC6A14, PCDHA10, ASAH2, OR4D6, IMPG1, KCNJ15, PIGU, OR6N2, LILRA1, NOX5, CEP85L, SMIM30, PACRGL, ZNF274, ST6GALNAC6, COL5A2, TEX44, MYOT, CMC4, CCL5, ASIC1, MRLN, GM2A, TOX4,
BCR, RCAN2, NUDT13, SCYGR6, PRR13, RGS21, PLCXD1, CLCNKA, SLC17A3, MYOCD, LNC-LBCS, THEM5, ZNF268, PRSS2, SLC25A18, CAPN11, PCMTD2, TRIM27, OR51A4, ACKR1, NDST3, GAP43, DCANP1, OR3A3, CT45A8,
ZNF664, ZNF429, COX7A2, ZFP82, ICE1, NCOA1, CTRL, SLC9C2, JRK, PLBD2, ABCG1, DDB1, TRIML1, H2BC4, DOK1, RFX5, DPEP2NB, SH2D1B, RAB43, TMT1A, CT45A10, LTO1, PRAM1, SARM1, MT1A,
OR51M1, LRTM2, EHHADH, SMIM17, RASGRP4, DHX34, CST9, RASSF4, SNX24, EFEMP1, ZNF212, EEF1AKMT4-ECE2, MRPL13, ADAM30, MBNL2, NFIA, CASP2, AQP6, DAPL1, IL5RA, LAYN, SELENOP, UBTFL1, MOGAT3, CYP2C19,
TRAPPC11, RWDD4, TNK1, SLC22A11, NMT1, RPL37A, PRAMEF6, PHYHIP, TATDN1, TEX29, TACC2, ACADS, WNT16, UGT1A5, APOBEC2, LMAN1, CRIPTO3, RHOQ, TSSK1B, SPDYE8, OR13C5, PLEKHH1, MACROH2A2, NRXN1, SERPINA12,
TAS2R60, DUSP22, A1BG, MYNN, IRAG1, FAM209A, CHEK2, LRRC17, OR2M7, MYF6, RAB7A, INA, RAB26, RAB1B, PALD1, PPP1R3A, ASB18, ZCWPW2, ATF3, DLGAP3, XYLT2, VASP, GRPR, MYZAP, GPNMB,
IQCF2, ANKRD13A, MRPL30, GSKIP, ATG2B, MICOS10, WFDC5, MYL3, COX8A, HSD3B1, NR2E3, OR56A5, BRME1, RAB10, DEK, PROKR1, AGXT, ATP6V1C2, SLC9A8, SLC9A7, CPEB4, OR13C2, OR13C9, TNFRSF9, KRTAP10-7,
TBATA, OR4K3, AEBP2, PTGDR2, ZFYVE26, CLN5, FGG, FDX2, SPATA17, EIF3G, PCDHB1, TNMD, ZNF273, SPARCL1, GPATCH2L, H3C13, TPRG1L, PRMT2, KRT33A, SPEM2, HDAC11, OR10G6, GOLGA8B, SLC38A6, TRMT5,
SPINK9, TCHH, MSANTD1, SLC16A8, MLPH, LPCAT3, MOGAT1, PCARE, DEFB113, EREG, ITLN2, SEC14L3, SH3GL3, MYH7, RBL1, MUC21, KCNB2, ATF6B, MIURF, OR52E2, OR1N1, HSD17B8, SCN4A, AMZ1, CADPS2,
DRD5, BUB1, CYP1B1, SCYGR4, HPCAL1, TSKU, ERCC6L2, GALNT12, GPIHBP1, RNF227, ST8SIA1, MEIS1, FAM86B2, FAM86B1, RNF186, REEP4, CTSW, TESPA1, GHSR, CNBP, LRRC37A3, LRRN4CL, OR52R1, FES, USP3,
HIF3A, BTBD17, SH3D19, SPC24, BRMS1L, GTPBP6, MPL, LILRA4, WIPF2, NPIPA8, NCR2, GGACT, ST20-MTHFS, DHRSX, CDK5RAP2, TRIM26, FBXL15, LRRC8C, USP6, IL9, PDGFRB, DEFB124, MYO7A, RIMBP3B, USP32,
PTK7, CIDEC, BTN3A3, SLC14A1, LY75-CD302, VIRMA, SPEGNB, CELF3, MBL2, EIF1AY, ALG2, PRPF6, HERPUD1, FAM89B, ZNF385C, COLEC12, CYP3A43, METTL6, PLIN3, ANKRD44, OBP2A, PIDD1, HHIPL2, ECRG4, STAT5A,
OR5P2, RUNDC3A, YBX1, FIBCD1, HNF1A, SUN1, SPRTN, P2RY4, PRAMEF10, RGS8, SEPTIN3, ADNP2, RPL10L, CENPE, SLC5A10, PDE4C, KRTAP5-11, SLC25A2, TCP11L2, RDH11, TMIGD2, WNT3, SLC6A9, VIL1, CRCT1,
MESP2, NEURL2, FAM90A17, FAM90A16, FAM90A9, FAM90A8, FAM90A18, NTRK1, E2F6, GNPDA1, MRPL43, ASB10, ZKSCAN3, CHIA, CCL28, TRIM38, BACE2, ADGRG5, NYX, KRTAP12-2, UNC13D, NUP62CL, LAPTM5, IER3, CLDN19,
FAM236C, OR2V1, SEMA3B, MAB21L3, ADAM2, INPP5B, MMP1, SSC4D, SEC14L6, ARHGEF16, FAM171B, PCP4L1, LY6S-AS1, ZNF831, RPIA, KRTAP1-1, PLPP7, LAMA4, MT1HL1, NR5A1, ATP8B4, UMODL1, RCN1, ENTPD1, CSNK2A2IP,
NGLY1, ENG, FAM20C, MAPK14, APOH, SLC48A1, GPRIN3, TRIM59, TMPRSS11F, SNX19, BLVRA, CACNA1F, LEMD3, MTX1, ARF6, ADGRG4, DNAAF6, UGT2B15, MINDY4B, NRSN1, FLNA, STARD5, HTATIP2, SFXN5, RBM48,
SGPP1, BDKRB2, SDCBP2, NAT16, SYT4, SLC35G3, THADA, COBLL1, SCHIP1, RALGPS2, OR9H1, A4GNT, KCNT2, P2RY10, CCR1, GSTT2B, HSPA2, MUSK, CDHR5, KRT14, HYAL2, SYNE4, DEFB107B, LRIT2, MLANA,
PRKD2, ADIG, HTN3, F8A3, IQSEC2, OR56B2, UGT2A2, ANGPTL6, LCTL, BDH1, ZKSCAN2, MAN2C1, BHLHA9, LNX2, KRI1, CADM4, ZNF185, DNASE1L2, TRIQK, DCN, DTX1, MKS1, ARHGAP9, IFNA16, SLC30A10,
NHLH2, COL19A1, OR5K3, AQP4, EPHX4, CALHM4, SLCO1B3, OR5J2, AZGP1, ADGRE2, OR1E2, OR6C3, MCMDC2, SYTL5, PCDHGA11, TMEM247, TAAR5, CYLC1, RUNDC3B, SPATA7, PRPSAP2, TMEM45A, MANEA, PCDHA11, CENPH,
SLC22A9, CYP2C9, SPTLC3, PCLO, B3GALT5, MICAL2, FAM131A, OR10J4, ST7L, OR2L2, KRTAP20-4, BTBD3, ZNF331, RGS18, FSHB, NUP107, USH1G, MMP7, MAPK7, MRPL50, DCST2, DCST1, GALNT8, PRSS37, OR1J4,
GJD4, SLC15A5, TECPR1, THSD4, KCNJ18, GSDMB, PARP9, IFNW1, DUSP28, PYHIN1, SPDYE3, TACR1, GPRC5D, ELMOD3, RETSAT, OR1L6, WWC1, FOLR3, P2RY14, SETD4, RPL37, HHATL, KIR2DL4, NOX1, GABRR3,
GPR52, ZNF217, XDH, KRTAP9-1, RAB41, GPSM2, FUT9, RTL9, KRTAP22-2, RIC1, HECA, IL22RA2, PWP1, HSD3B2, AIFM2, TNFAIP6, MAP4K2, SRRM3, PDE6G, ANKDD1B, GBE1, PITX2, CRYBA1, TNN, CKMT2,
ANKRD20A1, APOF, OR4C45, PRKG1, OR2G6, HCCS, SPINT4, EIF2B5, HTR1F, MLLT10, UGT3A1, MKRN2OS, SLC2A11, PCDHGA7, CTNNAL1, SENP6, STON1-GTF2A1L, ZNF778, SPTA1, TTC5, OR10P1, ZNF548, ARL8B, TRIM49, MALRD1,
PLEKHO1, SETD7, DAPK1, NPFFR1, ZNF800, EPB41, THSD1, STOX2, IL36G, BECN1, TUBA4A, OR5D16, SETD1A, GTPBP8, OSBPL9, HTR3E, PRPF18, LCE2D, TNFAIP3, TTC8, OR52B6, ZNF699, SPACA3, GCC1, VWA5A,
FETUB, IL12RB1, RNASE3, MATR3, OR8B3, SLC22A1, GUCY2C, FHL5, AKIRIN1, ATP4B, FAM149B1, N4BP3, CBR3, NT5E, NDUFA9, AKAP3, OR6A2, GPA33, RBM33-DT, HMGB4, KCNJ5, CLIP4, UBQLNL, OR1R1, CST9L,
C1QTNF4, NANOGNB, GOLIM4, PDHX, GPR34, CD28, FOXP3, BOLA2B, SLC25A5, MON2, PCDHB9, OR5AU1, OR10AD1, OR5D13, SLC9A1, IFI16, DYDC2, NKTR, PRR23D2, ZNF354A, UGT1A4, SLC35A1, EZHIP, GNRH2, ADGRL4,
MIDEAS, TMEM128, PRR23B, IL7R, TCF7L2, KCNK16, PEPD, CPHXL2, IQCF1, CPXM2, SLITRK5, PROS1, PROX1, KCNIP2, GTF2H1, ZNF681, FAM3C, ACOX3, C1D, CD3E, TAS2R40, OLFML3, RNF133, CHRNA1, CLEC12B,
SPATA31D1, ZNF763, DDTL, XAB2, CPSF6, DEFA6, IDH3B, ARHGAP40, MEOX2, KRT36, ASDURF, RNF214, ECM1, PLGLB1, SIRPA, GATA4, DIO2, SERPINA7, OR8J3, TMC8, RGS7, TNNI1, TAFA2, ELK4, URI1,
CBY1, CEP135, TTC29, SEMA6C, BNIP1, LGALS4, P2RY13, LCE1F, TRAPPC14, SPACA1, PYCR1, DNAH9, HSFX3, SPACA9, MEFV, RAB23, OR14K1, CXCL11, DEF6, FFAR2, AKIP1, DENND2B, SCYGR5, OR2Y1, PLAAT4,
KRTAP13-3, CSNK2A2, ABLIM3, RGPD1, SPMIP5, TMEM236, TBL1XR1, TIMP3, GRAMD1B, SIGLEC16, UFL1, GET1, TSHB, SYNPO, LRRK2, CD80, OR4S1, CCL18, TNFRSF17, IFI6, PLPPR3, POTEA, OR10K2, VCX3B, CHMP4C,
POTEH, GUCA2A, SPRR5, GAD1, CEP15, F2RL2, TMEM52B, ANK2, CTSV, CHMP5, NUAK1, OR5B3, NSG2, RBCK1, ECT2L, PLCL2, KRTAP10-8, ETDC, UCHL3, COMMD6, IARS2, PCDHA3, ANAPC10, RNF138, LRTM1,
OR10G2, HOXD11, POFUT3, TXNL1, SLC46A1, NPIPB13, CCR5, GLRX5, H2AC11, SEPSECS, ENKUR, ADM, EIF3I, CDH11, PSMC2, OR5AP2, VHLL, OTOA, CRYM, LCE1C, LRFN1, TIMD4, SPATA24, CTLA4, KRTAP21-2,
BEX3, LYAR, RBP1, ZNF589, FAM13A, TMPRSS5, NACA2, RPRD2, NACAD, TXN2, PIKFYVE, IFNA2, GLRB, SIAH1, NDUFA12, ANKRD46, TPM3, OPRPN, FERMT2, NHSL2, XIRP1, LRRC24, SPOCK2, CDH13, SELENOV,
SLC22A13, TDRKH, CIMIP4, MYOM2, ADAMTS19, SCOC, SEC14L4, OR1G1, CD300LB, ADAM32, ZNF22, EMILIN1, PLA2G2E, PEX19, MAGEA9, OR1J2, PCDHA6, MOB4, MKRN3, PARP16, OGG1, PSG4, OMP, ARHGEF37, NFASC,
GPR15LG, LYZL4, GRXCR1, SMIM21, REC114, CC2D1A, VWA5B1, SPMAP2L, FAM240A, TMX4, TCAF1, OR11H2, OR14L1, MAGEA11, TMEM45B, VMA21, GIMAP4, STK39, DMBT1, LPCAT2, CXXC5, MAOA, CAV3, ZNF683, OR11H4,
DDX59-AS1, PKN2, RNF148, RUBCN, STK32A, OR52A1, GDF2, DIDO1, PCDHGB5, PTGFR, CD274, GPR158, LPIN3, COMMD10, ZDHHC22, MTMR4, CALHM3, ELOF1, GGT6, PPP1R1C, ADORA3, WDFY4, RAB33B, TUBB, TRIM49B,
TRIM49C, GRM1, SHROOM1, CASP10, SLN, FRMD8, GIMAP2, SLAMF9, PLPBP, HBG1, ASTL, KLB, CFAP68, SYNPR, SOAT2, EMC10, AEBP1, BCL2L15, HORMAD2, TPO, APOBEC3A_B, SMTN, SERTM2, CD74, NUDT9,
GLYATL1, BZW1, SSPN, BRIP1, DNTT, GSG1, SERTAD2, EXOC8, RAG2, SLC19A3, ATP7A, PGK1, MMACHC, CCDC163, ZKSCAN8, PIK3R6, PLAC8L1, NHSL3, FKBP5, NAMPT, CAVIN4, NMBR, CLDN17, DDX4, UXT,
ATP13A1, OR7G1, NPIPB11, KRABD5, TRAFD1, UBE3C, APLP2, ADA2, TDRD6, SIGLEC11, FCRL3, UBXN4, CASQ1, OR2M5, ACTL7B, GZMH, MROH2A, CLPB, PDZD11, MBD3L4, A4GALT, SLC37A3, PRPS2, HAGHL, TFCP2L1,
COLQ, KLHL27, CARD8, ABT1, SMYD1, SERPINA6, ATP6V1B1, DOCK2, ELF5, PPIAL4E, PPFIA4, CBFA2T3, ADAD2, SBF1, BBS10, KIFAP3, NRSN2, CFB, THOP1, QRFP, HBD, MPPED1, DPEP2, SNX18, MORC1,
INSL5, SNRNP27, PTX4, UBAP2L, OR2B6, TUFT1, DCDC2B, ABCC8, TGFB2, SFT2D1, XKR3, BPNT1, SCAP, SLC23A1, GRIK5, NOL12, AURKAIP1, LYST, TGIF2-RAB5IF, PODN, PHETA1, IL12B, FOXN3, IGLL5, CNTNAP4,
TREM2, KIF2C, C1QA, ZNF254, TOGARAM1, CRACR2B, LKAAEAR1, EGFL8, QARS1, MAGEA2B, PTPRN, CEP164, CLCA1, CD44, CES1, CCT8L2, SLC25A53, HSPB2, F2RL3, CACHD1, TBL3, CFAP107, DNAAF3, GPR17, SPPL2A,
CYP51A1, OGDH, TRIM16, CDH9, TTF2, GLI4, EXOC6, OTOP3, RAX2, CILP, ZNRF1, CEACAM19, PHOX2A, ACLY, ODAD4, DCP2, TRPV5, F8A1, F8A2, MANF, TMC6, HSD17B4, DGCR6L, VSTM2B, SRPRB,
NCOA3, MRGPRF, OC90, CHRNA5, KRTAP3-3, PMEPA1, RBPJ, CCL24, RNF181, PNPLA6, RNF166, CTU2, HSPBP1, SP140, LOXL4, IL17RC, NOL4, SEC61B, CHGA, IL31, BMP15, ADCK5, BLNK, RAB40A, ACSS3,
NPNT, NRIP2, PPY, BTBD19, PTGS2, LCE1A, ZNF184, CYP2S1, FREY1, PGM2L1, SIGMAR1, MYO16, CST5, VEGFD, TMPRSS15, FSD1L, PTP4A3, KCNE3, ZNF155, ENTHD1, FECH, KRTAP10-11, TAS2R8, KDELR3, CH25H,
CECR2, HLA-DOB, CHST5, LCAT, CYP17A1, PTPN4, PLIN2, GLYAT, APOE, IFNG, OR1D5, CAPZA1, RNF11, SLAMF8, AKAP4, GJD3, CLEC4M, RNASE7, CNOT6, MAPK6, SGCA, SPINK4, HDGF, LONRF3, OR4D5,
SDR9C7, TMEM140, GPRC5B, SLC6A16, KRT82, ADM5, TRAPPC2L, OR5M10, TRIB3, RNASEH2A, LDHD, EVA1A, GRB7, GRK3, TAF11L7, CLCN1, TSPO2, GAST, HMHB1, PGLYRP4, OR52E8, PDK2, RBM20, CYB5R3, VSIG10L,
PAQR6, OR51G1, SCYGR2, BMP7, A3GALT2, ZDHHC24, CIB4, PLEKHG2, NLRP4, MXRA8, RAB18, AGA-DT, DOLPP1, PTPRU, MYLK2, MSRB2, C1R, UGT2B17, RUSF1, PSEN1, KRT71, IL17RE, WNT9B, TGM6, SRMS,
SGK3, CDX4, DMRTC2, ATP5MJ, IL27, CHI3L2, KCNAB2, SLC9A5, GPRC5C, MRPL38, GRIN2D, KDELR1, TGFB3, INMT, ERC2, FGF1, ROBO3, RGS16, CD8B, FAM76A, HEATR9, TMEM109, NSFL1C, OR8B4, LIPE,
FASTKD3, IFNL3, KRT38, FCGR2B, LTBP3, FUCA2, TMEM165, TDRD9, HEMK1, CYP4F12, ZNF197, LPAR5, KRTAP13-2, SH3BP1, SLC6A4, CDCA7L, C5AR2, SPI1, ERICH4, SLC16A4, MEGF10, TBC1D3K, TBC1D3E, CD180, SCT,
EVPL, SHCBP1, LEFTY1, PRELID3A, SLC39A11, NDUFS2, P2RX1, ITIH3, TMEM121, CDK3, S100A7, ZNF396, RNASE2, RAVER2, SGPP2, CSF2, PHYHIPL, NOTCH2NLB, DMAP1, MREG, STAB1, SPG11, HSD11B1, CEACAM6, TENT5B,
SLC38A3, NBPF10, DERL1, ZNG1A, PKD2L1, ACTN3, USP25, SMIM41, OR2D2, NIPA1, GUCA2B, PEDS1, ALKBH2, TLR9, ZBTB32, TSPOAP1, CAPN5, LUC7L2, KRT15, EIF2AK3, PILRA, LRIG1, ZSWIM9, TNFRSF18, NOP9,
HTR6, NDUFAB1, ETFDH, ICAM3, DLL3, FAM241B, LGALS7B, ZNF705G, BATF3, PDLIM4, SULT2B1, ACTC1, ANO9, KRT31, AMIGO3, PPP1CA, TMEM91, FAM222B, ERAL1, MAG, LHFPL5, IFIH1, GCA, ATP8A1, SH3BGRL,
SSU72L4, TTC39A, SSU72L2, SNRPB2, NT5C1B-RDH14, VWA7, ARTN, KRTAP9-4, POLGARF, SCNN1D, PPP1R21, ADGRD2, IRF9, ALG1L2, PPM1M, MYO7B, PHLDB1, DCTN6, SIGLEC12, MMGT1, MACIR, LEFTY2, CYBA, SNX33, ATP13A3,
ARL6IP4, KLHL1, NLRP3, EPN3, DBNL, WT1, EPS8L2, ZNF219, ATP2A3, LCK, RHOD, FUT6, RELA, PABIR2, SUV39H1, CPA4, GPR152, CABP4, GUCA1B, CLXN, ATP1A3, FBXO44, LRRC8C-DT, PPARD, EPN2,
SPRYD7, KCNE5, LONRF1, TOR4A, LNX1, MRGPRD, BCAS1, WASH8P, EDN2, OR6C4, HTRA2, ATOH8, SUSD3, ETF1, LRIG3, ANKRD29, CHODL, CLPTM1L, SRPK3, TRIM29, PXDNL, ZBTB44, SLC26A9, KLC3, CARD16,
NINJ2, KLHL29, FNTA, SCNN1A, MROH1, BORCS6, FN1, IFI30, UTP6, SLC35E2B, PRR35, RIMBP3C, RIMBP3, GALR3, H1-8, MCOLN3, CEP104, USP2, RTN4R, GNMT, ZSWIM3, MAP3K13, PTH1R, MOCS2, CD1C,
ALDH1A3, ARK2C, GGT7, SBK1, TTC22, TOPAZ1, FOXI1, POGLUT1, CHADL, ACTR6, APOC1, TNFRSF1B, RPS27A, ABCG5, OSBPL7, GK5, NEK10, INSRR, HTR1E, ATP6V1G3, OR5H1, FBXL22, AP4S1, FAR1, GEN1,
OR13F1, MYT1L, TRIM23, RGS20, ATG13, OR11H1, OR11H12, EBLN2, LRTM3, OR4D10, SLC14A2, STX19, NUDT19, POU1F1, EEF1A1, RHOJ, TEX11, EIF5B, OR8S1, CCAR1, KRTAP19-3, CLEC4G, TSPAN19, LRRIQ1, DESI2,
OR4N4C, DEFB125, ZCCHC13, DYRK3, RAB39B, ABCB8, ABHD2, SAP18, GLYATL3, FCAR, OR51B2, CNGB3, OR6C6, OR5H14, OTOP2, TFEC, CD163L1, IFIT3, SAP30, ZNF662, LMO3, FAM156B, PALMD, FIGN, EIF2S3B,
C1GALT1, JPH2, TPH2, PLGLB2, MAP2K4, FABP4, TAAR1, MCM10, CDKAL1, NLRP12, HEPN1, HIF1AN, PSMG4, RGS1, ADD3, RHAG, GPHRA, FAM13B, DCX, PCDHGA6, VDAC3, ZG16, BLMH, NEDD9, DEFB106A,
ABRACL, CTSC, SLC26A7, ARHGAP11A, RETREG2, ST6GALNAC5, VXN, OR13A1, F8, FIS1, IQCJ, TLR10, RHOF, SPRR2E, GNB2, LRRC69, SLC40A1, EID1, STK26, MCCC2, CD300LD, OR52B4, RPS13, ACVR1B, UBE2E3,
KRTAP23-1, HSFY2, BPIFC, MYH14, ATP23, TERF1, RAB2B, HDGFL1, FMO3, ZSWIM5, OR4E2, CDA, KLRC1, LTB4R2, DNAJB8, FKBP2, ZBTB37, POU2AF3, KNL1, GALNT17, FCF1, AREL1, PLA1A, DTX4, OR5T3,
BBX, LYZ, SLC51A, ZDHHC19, LYG2, OR5AR1, MGLL, SLC34A2, RAB5B, ASPN, YTHDC1, TAB3, FBXW8, PPP3R2, NMUR2, FAM229B, IQCJ-SCHIP1, OR8H3, EMCN, PACRG, MEI4, IL33R, IL18R1, TGIF1, PFKFB2,
NYAP2, PAPOLG, MRPS23, ESCO2, MBD3L5, OR6S1, AKAP12, NEB, TPBG, TRERF1, PIGQ, NHLRC4, AADACL2, OR2T1, TMEM139, AOC1, FAN1, SPAG16, OR2A42, TRO, TCAIM, C8A, PIWIL2, BABAM2, BEND2,
CSPG5, TEDDM1, GPX6, OR1B1, KLRF2, TAF11L14, S100P, LUZP2, SCG5, MSANTD3-TMEFF1, IFNA7, H2AC6, OR3A2, KCNA2, PRSS51, DUXA, TMEM106B, CRYGD, CDH19, PLOD2, OR6C68, OR7C1, FOXO4, BET1, KIF5A,
TMCO2, TMEM191B, CCDC60, OR8K3, ADH1B, SLC4A1AP, VNN1, EXTL1, PLA2G5, SULF2, TFAP2B, SLC25A36, TMEM184A, FOXB1, CYP2A13, CRTAM, IFNA10, PCDHB5, IFNA4, IFNA17, ATP1B4, TTLL2, BAZ2B, STPG2, CREBRF,
OR4C13, RPL13A, ADGRG2, NCKAP1L, OR1Q1, FBN2, CALHM6, THBS1, TPCN2, RIN3, KLHDC1, CNPY3, HAO1, ANKRD30B, FBXO22, FGFBP2, TANGO6, PDE7B, CCL15, EIF2S1, DEFB104A, PLSCR5, ZNF691, PRCP, TEX51,
CYYR1, MAGOHB, RFC5, PLEKHB2, TYRO3, SPEM1, CAP1, TRPV1, CDH10, PI15, EPYC, ATP6V1G2, PCDHGB7, OR2A25, RAD51D, FNDC8, OR1K1, SNX2, DEFB121, OR51T1, TMOD2, FAM217A, BTLA, OR5B12, MORN3,
TAAR6, AKAP11, CTR9, HOXD10, NDUFA5, CCDC25, TENT2, LDAF1, NCAPH, RNF123, ALPK3, DNPEP, INPP1, OR52K2, OASL, KRTAP19-7, COX7B2, ADGRF4, NHLH1, PCGF1, MSL2, SLC31A1, PPCDC, TSPAN33, FNBP4,
TAS2R20, HSD17B13, ZNF750, NXF1, LIAS, RPL9, LAIR2, SENP2, MAP7D3, HAT1, OR8K1, CCDC183, CD79A, OAS1, PLPPR2, OR11H6, DHRS4, RMC1, IL21R, SNRPA1, LPP, PAFAH1B2, CFH, TRIM42, TMEM94,
OR4C3, CLEC5A, OR7A17, FCER2, SOX11, PLEKHM2, HEPHL1, DNAJB7, AKR1B10, TUBAL3, ABCC2, CNTFR, UBN2, SPC25, TAS2R41, NDUFC2, DLGAP5, FNDC9, HHLA1, PDCD1LG2, B9D1, DDX60L, PLCXD2, TNF, HLA-DQB2,
OR1E1, AK4, SCARF1, TRAPPC6A, TAS2R9, SPRR2G, OR6P1, PFKP, ZNF233, ZNF107, PRMT8, RNF14, SCYGR7, HIGD1B, KPRP, OR10A2, CA6, ODAD2, RPL4, CACNA1D, UGT8, HPR, ZIM3, SPATA31A1, SPATA31A7,
SPATA31A5, SPATA31A6, WARS2, FSHR, WDR7, SLC7A13, NCR3LG1, ITLN1, ALDH5A1, LHB, ING3, CCDC112, PODXL2, HDHD5, TTLL3, NBPF19, ACTL7A, EVI2A, RXFP1, MRAP2, PPP1R26, CAMKK1, CCDC125, MAPK8
